Organism: Xenopus tropicalis
Source: Gene Ontology annotations
Aspect: cellular component
Evidence codes: IBA biological aspect of ancestor; IEA electronic annotation

Genes annotated directly (2):
- casq1 (calsequestrin 1): located in, IEA | is active in, IBA
- casq2 (calsequestrin 2): located in, IEA | is active in, IBA

Genes annotated directly: located in, IEA (5):
calr calr3 hsp90b1 calu srl

GO term: sarcoplasmic reticulum lumen
The volume enclosed by the membranes of the sarcoplasmic reticulum.
Identifier: GO:0033018
Parent terms: is a endoplasmic reticulum lumen; part of sarcoplasmic reticulum
